adenosine to inosine editing (GO:0006382)
Homo sapiens, miEAA, GO Annotations indirect mature

microRNAs (93):
- hsa-miR-1-3p
- hsa-miR-106a-5p
- hsa-miR-106b-5p
- hsa-miR-1226-3p
- hsa-miR-124-3p
- hsa-miR-1273h-5p
- hsa-miR-1286
- hsa-miR-130a-3p
- hsa-miR-130b-3p
- hsa-miR-1324
- hsa-miR-140-3p
- hsa-miR-144-5p
- hsa-miR-1468-3p
- hsa-miR-148a-3p
- hsa-miR-149-3p
- hsa-miR-16-5p
- hsa-miR-17-5p
- hsa-miR-181b-2-3p
- hsa-miR-181b-3p
- hsa-miR-18a-3p
- hsa-miR-193b-3p
- hsa-miR-197-3p
- hsa-miR-20a-5p
- hsa-miR-20b-5p
- hsa-miR-218-5p
- hsa-miR-2392
- hsa-miR-2681-5p
- hsa-miR-26b-5p
- hsa-miR-27a-3p
- hsa-miR-27b-3p
- hsa-miR-301a-3p
- hsa-miR-301b-3p
- hsa-miR-30b-3p
- hsa-miR-3117-5p
- hsa-miR-33a-3p
- hsa-miR-34a-5p
- hsa-miR-34c-3p
- hsa-miR-3605-5p
- hsa-miR-3609
- hsa-miR-3616-5p
- hsa-miR-3652
- hsa-miR-3666
- hsa-miR-3689a-3p
- hsa-miR-3689b-3p
- hsa-miR-3689c
- hsa-miR-4272
- hsa-miR-4295
- hsa-miR-432-5p
- hsa-miR-4420
- hsa-miR-4430
- hsa-miR-449b-3p
- hsa-miR-4505
- hsa-miR-454-3p
- hsa-miR-4722-5p
- hsa-miR-4728-5p
- hsa-miR-4753-5p
- hsa-miR-4794
- hsa-miR-4795-5p
- hsa-miR-4796-3p
- hsa-miR-484
- hsa-miR-497-3p
- hsa-miR-5000-5p
- hsa-miR-519a-3p
- hsa-miR-519b-3p
- hsa-miR-519c-3p
- hsa-miR-519d-3p
- hsa-miR-526b-3p
- hsa-miR-548ah-5p
- hsa-miR-548aj-5p
- hsa-miR-548aw
- hsa-miR-548f-5p
- hsa-miR-548g-5p
- hsa-miR-548x-5p
- hsa-miR-5580-5p
- hsa-miR-561-5p
- hsa-miR-573
- hsa-miR-5787
- hsa-miR-625-5p
- hsa-miR-664a-5p
- hsa-miR-6768-3p
- hsa-miR-6776-3p
- hsa-miR-6779-5p
- hsa-miR-6780a-5p
- hsa-miR-6785-5p
- hsa-miR-6799-5p
- hsa-miR-6842-3p
- hsa-miR-6871-5p
- hsa-miR-6883-5p
- hsa-miR-6894-5p
- hsa-miR-7106-5p
- hsa-miR-873-5p
- hsa-miR-889-5p
- hsa-miR-93-5p
